# phosphoric ester hydrolase activity (GO:0042578)

Organism: Caenorhabditis elegans
Source: WormEnrichr library Coexpression Predicted GO Molecular Function 2018
Set type: genes predicted for the term from their co-expression with genes already linked to it

Genes (76):
exc-15 swt-1 prk-2 hif-1 lin-18 klo-1 ftn-1 R11F4.1 Y47G6A.5 hpd-1 nhx-4 R09F10.1 kgb-1 gst-42 swt-3 lgmn-1 vha-5 F35C8.5 fat-6 C38H2.2 cyp-34A9 ZC190.4 alh-12 ceeh-2 cyp-33C7
cpz-2 dlk-1 mef-2 dhs-3 mak-1 ugt-46 ctl-1 zipt-2.1 mca-2 gcp-2.1 nhr-8 tps-2 R07E3.4 pbo-4 ugt-51 saeg-1 fut-1 alh-4 zipt-13 got-1.2 unc-43 nkb-3 tdo-2 hmit-1.3 sma-10
glna-2 svh-2 eppl-1 Y32F6B.1 slc-25A10 ges-1 gob-1 acox-1.6 sek-4 acl-12 R07E3.1 sesn-1 fshr-1 ctl-2 sulp-8 srp-6 F54D1.6 pcp-1 ZK550.6 gba-1 pgp-3 mct-4 sma-5 soc-2 B0303.11
cest-26
